# mRNA modification

Organism: Candida albicans SC5314
Source: Gene Ontology annotations
Aspect: biological process
Evidence codes: IBA biological aspect of ancestor

The covalent alteration of one or more nucleotides within an mRNA molecule to produce an mRNA molecule with a sequence that differs from that coded genetically.

Genes annotated directly (2):
- CAALFM_C201650WA (mRNA (N6-adenosine)-methyltransferase): involved in, IBA
- KAR4 (Kar4p): involved in, IBA

Further genes annotated to more specific terms (4):
CAALFM_C602350CA, CAALFM_C110620WA, CAALFM_C501610WA, PUS4

Identifier: GO:0016556
Parent terms: is a RNA modification; is a mRNA metabolic process
Child terms with annotated genes: mRNA pseudouridine synthesis (4)
